Sodium inosinate
Homo sapiens, DSigDB

Evidence: text mining of abstracts

Genes named with it (1):
- ATIC (5-aminoimidazole-4-carboxamide ribonucleotide formyltransferase/IMP cyclohydrolase): PMID 23828211, 21944462, 22554803, 24296672, 23531513
